Pathway: Gaucher's disease pathway
Species: Rattus norvegicus
Database: Rat Genome Database Pathway Ontology annotations
Description: Gaucher's disease is caused by defective sphingolipid metabolism and accumulation of glucosylceramide in the brain and other tissues.
Identifier: PW:0001454
Synonyms: acid beta-glucosidase deficiency pathway; Gaucher disease pathway; glocucerebrosidase deficiency pathway; glucosylceramide beta-glucosidase deficiency pathway; kerasin thesaurismosis pathway; lipoid histiocytosis (kerasin type) pathway
Parent terms: is a sphingolipidosis pathway
Evidence codes: ISO sequence orthology

Genes annotated directly: ISO from SMPDB (23):
Acer1, Acer3, Arsa, B4galt6, Cerk, Degs2, Enpp7, Gal3st1, Galc, Gba1, Gla, Glb1, Kdsr, Neu3, Plpp1, Sgms1, Sgpl1, Sgpp2, Sphk2, Sptlc1, Sptlc2, Ugcg, Ugt8
